# early infantile epileptic encephalopathy

Organism: Danio rerio
Source: Alliance of Genome Resources disease annotations
Evidence codes: IEA electronic annotation; TAS traceable author statement

A neonatal period electroclinical syndrome that is characterized by tonic spasms and partial seizures.

Associated genes (21):
- arxa (aristaless related homeobox a): implicated via orthology, IEA based on Arx (Mmu)
- arxb (aristaless related homeobox b): implicated via orthology, IEA based on Arx (Mmu)
- cdk5rap3 (CDK5 regulatory subunit associated protein 3): implicated via orthology, IEA based on cdkr-3 (Cel)
- ddrgk1 (DDRGK domain containing 1): implicated via orthology, IEA based on ufbp-1 (Cel)
- dnm1a (dynamin 1a): implicated via orthology, IEA based on dyn-1 (Cel)
- dnm1b (dynamin 1b): implicated via orthology, IEA based on dyn-1 (Cel)
- dnm2a (dynamin 2a): implicated via orthology, IEA based on dyn-1 (Cel)
- dnm2b (dynamin 2b): implicated via orthology, IEA based on dyn-1 (Cel)
- dnm3a (dynamin 3a): implicated via orthology, IEA based on dyn-1 (Cel)
- gnao1a (G protein subunit alpha o1a): implicated via orthology, IEA based on goa-1 (Cel)
- gnao1b (G protein subunit alpha o1b): implicated via orthology, IEA based on goa-1 (Cel)
- got2a (glutamic-oxaloacetic transaminase 2a, mitochondrial): implicated, TAS PMID:31422819 | implicated via orthology, IEA based on Got2 (Mmu)
- got2b (glutamic-oxaloacetic transaminase 2b, mitochondrial): implicated via orthology, IEA based on Got2 (Mmu)
- idh3a (isocitrate dehydrogenase (NAD(+)) 3 catalytic subunit alpha): implicated via orthology, IEA based on IDH2 (Sce)
- idh3g (isocitrate dehydrogenase (NAD(+)) 3 non-catalytic subunit gamma): implicated via orthology, IEA based on IDH1 (Sce)
- rars2 (arginyl-tRNA synthetase 2, mitochondrial): implicated via orthology, IEA based on MSR1 (Sce)
- scn8aa (sodium channel, voltage gated, type VIII, alpha subunit a): implicated via orthology, IEA based on Scn8a (Mmu)
- scn8ab (sodium channel, voltage gated, type VIII, alpha subunit b): implicated via orthology, IEA based on Scn8a (Mmu)
- stxbp1b (syntaxin binding protein 1b): implicated, TAS (s3001) PMID:26963117
- uba5 (ubiquitin-like modifier activating enzyme 5): implicated via orthology, IEA based on uba-5 (Cel)
- ufsp2 (ufm1-specific peptidase 2): implicated via orthology, IEA based on odr-8 (Cel)

Further genes annotated to more specific terms (137):
- fgf13b (fibroblast growth factor 13b)
- slc12a5b (solute carrier family 12 member 5b)
- kcnt2a (potassium sodium-activated channel subfamily T member 2a)
- eef1a1l2 (eukaryotic translation elongation factor 1 alpha 1, like 2)
- rhobtb2b (Rho related BTB domain containing 2b)
- scn1ba (sodium channel, voltage-gated, type I, beta a)
- wwox (WW domain containing oxidoreductase)
- plcb1 (phospholipase C beta 1)
- cnpy3 (canopy FGF signaling regulator 3)
- arhgef9a (Cdc42 guanine nucleotide exchange factor 9a)
- scn1lab (sodium channel, voltage-gated, type I like, alpha b)
- pigq (phosphatidylinositol glycan anchor biosynthesis, class Q)
- mdh1ab (malate dehydrogenase 1Ab, NAD (soluble))
- scn4aa (sodium channel, voltage-gated, type IV, alpha, a)
- trak1b (trafficking protein, kinesin binding 1b)
- fgf20a (fibroblast growth factor 20a)
- kcna2b (potassium voltage-gated channel subfamily A member 2b)
- sik1 (salt-inducible kinase 1)
- gabrg2 (gamma-aminobutyric acid type A receptor subunit gamma2)
- cyfip2 (cytoplasmic FMR1 interacting protein 2)
- fgf3 (fibroblast growth factor 3)
- cdk8 (cyclin dependent kinase 8)
- cux2a (cut like homeobox 2a)
- gabra2a (gamma-aminobutyric acid type A receptor subunit alpha2a)
- slc12a5a (solute carrier family 12 member 5a)
- kcnt1b (potassium sodium-activated channel subfamily T member 1b)
- eef1a1l3 (eukaryotic translation elongation factor 1 alpha 1, like 3)
- grin2bb (glutamate ionotropic receptor NMDA type subunit 2B b)
- fgf12b (fibroblast growth factor 12b)
- kcnt1a (potassium sodium-activated channel subfamily T member 1a)
- fgf6b (fibroblast growth factor 6b)
- smc1a (structural maintenance of chromosomes 1A)
- fgf11a (fibroblast growth factor 11a)
- mdh2 (malate dehydrogenase 2, NAD (mitochondrial))
- guf1 (GTP binding elongation factor GUF1)
- fgf10a (fibroblast growth factor 10a)
- eef1a2 (eukaryotic translation elongation factor 1 alpha 2)
- kcnq5a (potassium voltage-gated channel subfamily Q member 5a)
- glsl (glutaminase like)
- cad (carbamoyl-phosphate synthetase 2, aspartate transcarbamylase, and dihydroorotase)
- gls2b (glutaminase 2b (liver, mitochondrial))
- cdk19 (cyclin dependent kinase 19)
- fgf5 (fibroblast growth factor 5)
- gabrb3 (gamma-aminobutyric acid type A receptor subunit beta3)
- gabrb1 (gamma-aminobutyric acid type A receptor subunit beta1)
- necap1 (NECAP endocytosis associated 1)
- hnrnpua (heterogeneous nuclear ribonucleoprotein Ua)
- scn1bb (sodium channel, voltage-gated, type I, beta b)
- tbc1d24 (TBC1 domain family, member 24)
- ugp2a (UDP-glucose pyrophosphorylase 2a)
- arhgef9b (Cdc42 guanine nucleotide exchange factor 9b)
- fgf14 (fibroblast growth factor 14)
- scn12aa (sodium channel, voltage gated, type XII, alpha a)
- scn1laa (sodium channel, voltage-gated, type I-like, alpha)
- dock7 (dedicator of cytokinesis 7)
- gabra1 (gamma-aminobutyric acid type A receptor subunit alpha1)
- dmxl2 (Dmx like 2)
- pacs2 (phosphofurin acidic cluster sorting protein 2)
- fgf12a (fibroblast growth factor 12a)
- cux2b (cut like homeobox 2b)
- pigp (phosphatidylinositol glycan anchor biosynthesis, class P)
- fgf10b (fibroblast growth factor 10b)
- cdkl5 (cyclin dependent kinase like 5)
- rnf13 (ring finger protein 13)
- gad1b (glutamate decarboxylase 1b)
- slc25a55a (solute carrier family 25 member 55a)
- adam22 (ADAM metallopeptidase domain 22)
- scn4ab (sodium channel, voltage-gated, type IV, alpha, b)
- gad1a (glutamate decarboxylase 1a)
- hnrnpub (heterogeneous nuclear ribonucleoprotein Ub)
- cacna1ab (calcium voltage-gated channel subunit alpha1 Ab)
- hap1 (huntingtin associated protein 1)
- stxbp2 (syntaxin binding protein 2)
- fgf16 (fibroblast growth factor 16)
- aars1 (alanyl-tRNA synthetase 1)
- pnkp (polynucleotide kinase 3'-phosphatase)
- piga (phosphatidylinositol glycan anchor biosynthesis, class A)
- ywhag2 (3-monooxygenase/tryptophan 5-monooxygenase activation protein, gamma polypeptide 2)
- ntrk2b (neurotrophic tyrosine kinase, receptor, type 2b)
- scn5lab (sodium channel, voltage gated, type V-like, alpha b)
- itpa (inosine triphosphatase (nucleoside triphosphate pyrophosphatase))
- stxbp1a (syntaxin binding protein 1a)
- actl6b (actin like 6B)
- slc1a2a (solute carrier family 1 member 2a)
- eef1a1l1 (eukaryotic translation elongation factor 1 alpha 1, like 1)
- glsb (glutaminase b)
- fgf20b (fibroblast growth factor 20b)
- slc25a12 (solute carrier family 25 member 12)
- trak1a (trafficking protein, kinesin binding 1a)
- slc1a2b (solute carrier family 1 member 2b)
- alg13 (ALG13 UDP-N-acetylglucosaminyltransferase subunit)
- grin2ba (glutamate ionotropic receptor NMDA type subunit 2B a)
- slc13a5b (solute carrier family 13 member 5b)
- sptan1 (spectrin alpha, non-erythrocytic 1)
- st3gal3a (ST3 beta-galactoside alpha-2,3-sialyltransferase 3a)
- slc25a22b (solute carrier family 25 member 22b)
- arv1 (ARV1 fatty acid homeostasis modulator)
- ywhag1 (3-monooxygenase/tryptophan 5-monooxygenase activation protein, gamma polypeptide 1)
- slc25a55b (solute carrier family 25 member 55b)
- gls2a (glutaminase 2a (liver, mitochondrial))
- fgf22 (fibroblast growth factor 22)
- si:ch211-225p5.8 (si:ch211-225p5.8)
- synj1 (synaptojanin 1)
- kcnb1 (potassium voltage-gated channel subfamily B member 1)
- phactr1 (phosphatase and actin regulator 1)
- ugdh (UDP-glucose 6-dehydrogenase)
- cacna1aa (calcium voltage-gated channel subunit alpha1 Aa)
- szt2 (SZT2 subunit of KICSTOR complex)
- pars2 (prolyl-tRNA synthetase 2, mitochondrial)
- neurod2 (neuronal differentiation 2)
- slc35a2 (solute carrier family 35 member 2)
- cacna1eb (calcium voltage-gated channel subunit alpha1 Eb)
- smc1al (structural maintenance of chromosomes 1A, like)
- kcnt2b (potassium sodium-activated channel subfamily T member 2b)
- ntrk2a (neurotrophic tyrosine kinase, receptor, type 2a)
- st3gal3b (ST3 beta-galactoside alpha-2,3-sialyltransferase 3b)
- ugp2b (UDP-glucose pyrophosphorylase 2b)
- kcnq2a (potassium voltage-gated channel subfamily Q member 2a)
- fgf6a (fibroblast growth factor 6a)
- dalrd3 (DALR anticodon binding domain containing 3)
- dennd5a (DENN domain containing 5A)
- mdh1aa (malate dehydrogenase 1Aa, NAD (soluble))
- kcnq3 (potassium voltage-gated channel subfamily Q member 3)
- rhobtb2a (Rho related BTB domain containing 2a)
- fgf13a (fibroblast growth factor 13a)
- glsa (glutaminase a)
- gabra5 (gamma-aminobutyric acid type A receptor subunit alpha5)
- rhobtb1 (Rho related BTB domain containing 1)
- slc25a22a (solute carrier family 25 member 22a)
- eef1a1a (eukaryotic translation elongation factor 1 alpha 1a)
- slc1a9 (solute carrier family 1 member 9)
- grin2da (glutamate ionotropic receptor NMDA type subunit 2D a)
- pigb (phosphatidylinositol glycan anchor biosynthesis, class B)
- plcb1l (phospholipase C beta 1-like)
- gabbr2 (gamma-aminobutyric acid type B receptor subunit 2)
- slc13a5a (solute carrier family 13 member 5a)
- fgf4 (fibroblast growth factor 4)

Identifier: DOID:0050709
Synonyms: DEVELOPMENTAL ENCEPHALOPATHY WITH EPILEPSY; EARLY-INFANTILE DEE; early infantile epileptic encephalopathy with burst-suppression; EARLY INFANTILE EPILEPTIC ENCEPHALOPATHY WITH SUPPRESSION BURSTS
Parent terms: is a neonatal period electroclinical syndrome
Child terms with annotated genes: congenital disorder of glycosylation type IIm (1); developmental and epileptic encephalopathy 64 (3); developmental and epileptic encephalopathy 85 (2); developmental and epileptic encephalopathy 90 (2); multiple congenital anomalies-hypotonia-seizures syndrome 2 (1); developmental and epileptic encephalopathy 8 (2); developmental and epileptic encephalopathy 56 (2); developmental and epileptic encephalopathy 55 (1); developmental and epileptic encephalopathy 57 (2); developmental and epileptic encephalopathy 58 (2); developmental and epileptic encephalopathy 59 (1); developmental and epileptic encephalopathy 39 (1); developmental and epileptic encephalopathy 18 (1); developmental and epileptic encephalopathy 15 (2); developmental and epileptic encephalopathy 23 (1); developmental and epileptic encephalopathy 32 (1); developmental and epileptic encephalopathy 38 (1); developmental and epileptic encephalopathy 54 (2); developmental and epileptic encephalopathy 50 (1); developmental and epileptic encephalopathy 62 (1); developmental and epileptic encephalopathy 11 (1); Dravet syndrome (9); developmental and epileptic encephalopathy 44 (1); developmental and epileptic encephalopathy 47 (16); developmental and epileptic encephalopathy 40 (1); developmental and epileptic encephalopathy 45 (1); developmental and epileptic encephalopathy 65 (1); developmental and epileptic encephalopathy 19 (1); developmental and epileptic encephalopathy 60 (1); developmental and epileptic encephalopathy 51 (1); developmental and epileptic encephalopathy 61 (1); developmental and epileptic encephalopathy 4 (3); developmental and epileptic encephalopathy 31A (2); developmental and epileptic encephalopathy 5 (1); developmental and epileptic encephalopathy 14 (2); developmental and epileptic encephalopathy 3 (4); developmental and epileptic encephalopathy 49 (1); developmental and epileptic encephalopathy 41 (3); developmental and epileptic encephalopathy 21 (1); developmental and epileptic encephalopathy 27 (2); developmental and epileptic encephalopathy 13 (2); developmental and epileptic encephalopathy 66 (1); developmental and epileptic encephalopathy 43 (1); developmental and epileptic encephalopathy 16 (1); developmental and epileptic encephalopathy 17 (2); developmental and epileptic encephalopathy 29 (1); developmental and epileptic encephalopathy 28 (1); developmental and epileptic encephalopathy 25 (2); developmental and epileptic encephalopathy 42A (2); developmental and epileptic encephalopathy 52 (3); developmental and epileptic encephalopathy 46 (1); microcephaly, seizures, and developmental delay (1); developmental and epileptic encephalopathy 35 (1); developmental and epileptic encephalopathy 12 (2); developmental and epileptic encephalopathy 34 (2); developmental and epileptic encephalopathy 26 (1); developmental and epileptic encephalopathy 7 (3); developmental and epileptic encephalopathy 33 (5); developmental and epileptic encephalopathy 53 (1); developmental and epileptic encephalopathy 30 (1)
